microRNA set: MED31
Species: Homo sapiens
Database: miEAA, miRTarBase mature

microRNAs (1):
hsa-miR-26b-5p
